transcription factor TFIIA complex (GO:0005672)
Mus musculus, miEAA, GO Annotations indirect mature

microRNAs (1):
- mmu-miR-181a-5p
